Organism: Homo sapiens
Source: Harmonizome dataset TargetScan Predicted Conserved microRNA Targets
Set type: microRNA
Association: target gene-microRNA associations predicted using conserved miRNA seed sequences
Measurement: association by computational motif search

Genes (817):
EDA, PFKFB4, ELL2, ZBTB20, AQP8, ADGRG2, CCR6, ATP10A, RBKS, FBXO28, HBEGF, TBX15, MRPL35, KRT26, BRF2, GPR85, SAMD4A, EDN3, SREK1IP1, JRKL, CHIC2, PAN2, AGO3, ATP5MG, C1orf21,
TBC1D13, VPS13A, MED12, CT62, USF3, NR3C2, PREP, MAFK, NHLRC2, SALL4, SYT7, STK26, TFEC, CNOT7, ARPC2, SRPK2, PIANP, SERINC5, TEAD1, PPP2R5E, PARP8, CD33, FBXW7, TMT1A, KCNMA1,
ZNF654, KCNIP4, SLC6A4, MAP1LC3B2, PSMD5, ULK1, SALL1, EDEM1, LYZ, MEF2C, TMED2, KIAA1217, RPRD1A, WDFY3, RAP1A, EXT2, RGMB, NSG1, CDC14B, ACVR1, ZDHHC21, TMEM123, SOCS3, SRC, L3MBTL3,
DAZ1, DAZ4, DAZ2, DAZ3, TMEM106B, MAP1LC3B, PDE10A, WNT3, STXBP5L, SCN1A, CEP350, PIKFYVE, HTR2C, PRNP, MORF4L1, AKAP11, TMEM71, ATP1A2, CA3, DSCAM, KIF1B, SLC35A3, SYT11, SYT10, CNGA3,
HSD17B11, CADM4, CTNNA2, C1QL2, GOLM2, SLC30A6, DAZL, ZSCAN23, SMARCA2, OGDH, DAPK2, VBP1, NFASC, UBE2A, LCOR, KIF24, NOVA1, ACTR3, SYNPO2, TSHZ2, DGKB, LRP6, ELK4, RAP1GAP2, MCC,
TOMM40L, NCAM1, SLCO3A1, MARCKS, DMAC1, IMPDH1, RUFY2, DNAI1, DMRTA2, PAFAH1B2, SLC25A43, PRKD1, ANKRD27, HOOK3, RACGAP1, GAPT, ZFHX3, SLC2A4RG, SEL1L3, ARHGAP42, CHODL, PHF6, MMP24, FBXL20, MYCN,
PGAP2, SHISA6, CCNYL1, ENPP5, HAP1, RNF111, CACNA1E, SCN9A, FOXM1, FYTTD1, MKNK1, TARDBP, STMN2, MYLIP, UBE2D2, ARL4A, AKAP19, KMT5B, ZNF521, TBC1D25, NECAP2, TOR1AIP1, GLCE, BTF3, NDRG1,
RSBN1, LOXL4, LAMTOR3, KIT, CUL4B, MBD4, DCC, IQCK, RHOB, FCHO2, JARID2, C2CD5, NPEPL1, BICD2, RET, RAB8B, LRP2, DPP10, KDM5A, CORO1C, RNF38, ARID4B, PLCL2, SKAP2, SNX4,
CUX1, ACBD5, NPAS3, NOSTRIN, ZCCHC17, PLEKHH1, CSNK1A1, RPL22, HBP1, DKK3, ZCCHC24, MBD3L1, DCP1A, NPFFR2, TADA1, MRPL17, FCHSD2, KIAA1671, PPP1R15B, LRRC4, CTNNBIP1, RBBP7, MAPRE1, VPS54, PRUNE2,
GPR12, LGALSL, STK33, SH3RF3, RORA, DHX40, HACD3, SHISA2, SLC35D1, GNPTAB, HARS1, JAKMIP1, CRTC1, GORAB, TBL1XR1, RPP14, PLCB1, IMPA1, EGR4, KCNIP2, GCNT2, USP12, ELFN2, SIN3B, CHIC1,
ZBTB46, ITGB3, PHLDA3, DCUN1D4, HSPA12A, CFAP263, SLC8A1, KCNH1, DOK6, ABCE1, RPS6KA3, SOCS1, NINL, SEPTIN6, GRM8, ELAVL4, SQLE, KIF3B, ASCL1, TTC28, CBX6, PUM1, APOA5, AARD, SIRT7,
TMEM169, MECP2, ZNF280D, LPIN1, TACC1, SFMBT1, RAP2B, RARG, SLC39A10, SUSD6, TNS1, ATG4B, CPEB4, SENP7, SLC16A6, NRG2, CACUL1, GALNT4, NBEA, SATB2, CRISPLD2, KPNA3, EGR3, NAA30, SGK1,
POC1B-GALNT4, MCAM, SP4, CDC27, RPS6KB1, HELZ, FBXW11, JADE1, NOTCH1, SLAMF1, DTNA, PLEKHA8, YEATS2, MACROH2A1, ELFN1, SSPN, RCOR3, TGM2, DTX2, FAM81A, SNAP29, SEC63, RCOR1, FRMD4A, SMARCA5,
UQCRB, ATP2C1, STK16, NKAPD1, CEP104, PRC1, EFNA5, EPB41L1, MAP2, RABL3, ADAMTS2, UBALD1, N4BP2, AGFG1, CHST11, RUNX3, MBNL2, LONRF1, FOXN3, CMKLR1, PBRM1, DAB2IP, LRRC10, MEF2D, ARK2C,
RAPGEFL1, KSR1, MAP3K20, SLC6A1, RIC3, SERBP1, MTMR2, RASSF5, MED31, SRSF7, SLC1A7, ZBTB38, UBP1, FAM20C, ROCK1, SFRP2, PLXNA2, LHFPL2, SPTSSB, RHOBTB3, RAB22A, NAA25, WDR26, BCLAF1, FBXO10,
ANKRD11, ADGRA2, TCF12, KCNS2, RSPO2, SV2A, RIMS4, CBX7, PHF20, MICU1, DCBLD2, SPEN, ARMC1, CDH6, STRN, NKX3-1, LYPLA1, RBFOX2, RP2, AGAP2, TXNDC5, CDC42EP3, KLHL15, TMEM163, GCSH,
AMER2, CABLES2, FSTL1, AFF2, GALNT2, GGT7, ASIC4, FZD3, SERPINA5, KAT2B, VASH2, DIXDC1, FOXN2, PCDH8, TNRC6A, ANTXR2, SRSF12, ATXN10, KRT2, MTDH, ZFPM2, EIF2S2, ERBB2, SHB, VMA21,
FUBP1, FZD4, VPS37A, CCDC85C, CALD1, TMEM255A, SENP1, CGN, WDR81, LDLR, TENM4, NWD2, DDX50, ARPP19, STX12, RBMS2, COL12A1, AEBP2, PGAP1, PRKAR2B, SAP25, FOXJ2, CYBB, JADE2, AGPAT5,
MAMDC2, ICA1L, SOX21, MSTN, CLDN8, PURA, CNEP1R1, FKBP7, PURB, RAD18, ZNF280B, HNRNPUL1, CLEC3B, LIMCH1, NLN, ZYG11B, IRF2BPL, CLIP4, SOX5, TANC2, SLC25A12, SMC1A, SLC30A5, GMEB2, TNRC6C,
TCEAL8, IKZF2, MRAS, SLC39A14, DCAF7, MAPK14, REV1, TMC6, MAT2B, KANSL1, ITGA5, SRSF10, KMT2E, DCX, NR4A2, PTPN11, KLF12, CPSF6, GSPT1, HNRNPA3, RAB33B, EFNB2, RAPGEF5, SAMD5, ATXN3,
ETV6, EPC2, RAB3IP, TLCD3A, NCKIPSD, SLC38A1, PDLIM3, TPRG1L, KLHL27, GRAMD4, MS4A1, C1QTNF3, PTGFRN, MME, ABLIM1, MYCL, STAG2, ARMC8, CDK13, FBXL5, SLC45A3, COPS2, ZBTB11, CNOT6L, ACSL4,
CELF1, PDS5A, SOX2, GPBP1, CHST12, ABHD2, MED26, NCALD, H3-3B, PIK3C2A, RMND5A, SATB1, TOP1, PTPRN2, TET3, EPAS1, EPB41L4B, PARM1, C6orf89, GCC2, ADRA2A, SMAD4, HUWE1, TNRC6B, PITPNA,
BNC2, HYCC2, KLRG1, TBC1D12, ACVR1C, ABI2, SPCS3, RSPO4, ZNF423, ST8SIA1, EMSY, PSTPIP2, KLF6, FMN1, TMED10, HOXA3, RUBCN, PLEC, HDAC7, FOXO3, ULK2, PTK2B, PRND, KDM7A, TENT4B,
KIAA1210, VPS39, DNAJA2, LNPEP, RAB1B, DLX3, RAB11B, FAM168A, F2R, PAX2, HOXA5, RAP1B, GALNT10, CRMP1, XRN1, B4GALT2, KPNA4, SYNJ2BP, PKNOX2, MAP3K14, HMGCS1, ZNF148, FAM78B, KCNK3, RAB14,
IRF1, FAXC, ZMAT3, ERBB4, CHRDL1, JCAD, SBNO1, NOMO1, GABPA, SYN1, TMEM170B, INSYN2A, ZIC1, LIMD2, PRR5L, JAG1, PSD3, KATNAL1, DIRAS2, BRCC3, DHRS3, PITX1, FIGNL2, CDR2L, PTEN,
SETD1B, FNDC3A, BDNF, CD93, C1RL, AKAP7, DBT, MYT1, SZRD1, SREBF1, STK38, SLC36A2, MSL2, PPP1R3D, CDH13, WIPI2, ZNRF2, ANKRD12, CSRNP3, RAB2B, ATG4A, EHF, SH3KBP1, ZBTB4, SIRT5,
OCRL, RLIM, STX7, ANO6, SCML2, VAPA, TGFBR2, CAB39, CD84, EXOC5, ZEB2, NUDT11, ANK3, PDE7B, PPARGC1B, ZSWIM6, GLDN, DUSP8, TRABD2B, IGSF9B, GARRE1, CCDC6, HNRNPU, NR2F2, FAM120A,
MARCHF1, ANKRD13B, ERLIN2, KDM2A, WIZ, KCNH8, LRP8, CACNA1C, SLC35F1, TAFA5, EEIG1, C2orf68, ELMO1, RFX1, LDB3, SHROOM4, ALS2, RDH10, TAPT1, GAS7, RTN2, IPO9, KLHL5, RAPGEF2, FOXO4,
PLXNA4, NUDT4, IQSEC1, DIAPH1, MYO1D, BCLAF3, SLC7A11, CAMK2A, SAMD8, ESRP2, C6orf132, MIER3, UBASH3B, HSPE1-MOB4, QKI, MOB4, U2SURP, SLC2A1, DAG1, ANO5, CREB3L2, ZBED4, DCLK1, NUS1, RNF8,
PRRG4, TAOK1, SNPH, BCL11B, RPGRIP1L, LIF, EPHA5, SLC30A7, MTCL2, GRIN3A, PLCL1, AIF1L, USP46, C8orf44-SGK3, CREB1, SSR1, SGK3, LRATD1, TM9SF3, ZNF516, SCN2A, ZKSCAN1, SELENON, TFRC, SETD7,
SAP30L, PEA15, ELAVL3, ZBTB47, PRKCA, NUDCD3, TMOD2, SNX27, PAN3, ARFGEF2, RBM33, RIMS2, MAFG, LPGAT1, FRMPD4, CPEB2, THRB, CAMTA1, DGKE, COL19A1, PALM2AKAP2, SMCR8, FRAT1, TENM1, GPX8,
SRGAP3, CPEB3, LDLRAD4, VANGL1, SHC3, MPZL1, ENAH, ITPRIPL2, NSL1, APBB2, ZFX, ETNK1, PCYOX1, ATP11A, SCD, SEPTIN11, PDK3, ATXN1, SOX11, DDHD1, ADAMTS5, MYO5A, XIAP, TRPS1, ELAPOR2,
MXD1, GAB1, FAT3, PCGF3, MAF, PGM2L1, ZNF652, TNPO1, HS6ST3, SEPSECS, STX3, BSN, ZFTA, RNF41, NFIB, HDAC4, DPH3

Gene list: hsa-miR-527
microRNA 527. microRNAs (miRNAs) are short (20-24 nt) non-coding RNAs that are involved in post-transcriptional regulation of gene expression in multicellular organisms by affecting both the stability and translation of mRNAs. miRNAs are transcribed by RNA polymerase II as part of capped and polyadenylated primary transcripts (pri-miRNAs) that can be either protein-coding or non-coding. The primary transcript is cleaved by the Drosha ribonuclease III enzyme to produce an approximately 70-nt stem-loop precursor miRNA (pre-miRNA), which is further cleaved by the cytoplasmic Dicer ribonuclease to generate the mature miRNA and antisense miRNA star (miRNA*) products. The mature miRNA is incorporated into a RNA-induced silencing complex (RISC), which recognizes target mRNAs through imperfect base pairing with the miRNA and most commonly results in translational inhibition or destabilization of the target mRNA. The RefSeq represents the predicted microRNA stem-loop. [provided by RefSeq, Sep 2009] (NCBI Entrez Gene Database, 574497)
Link: http://www.targetscan.org/cgi-bin/targetscan/vert_70/targetscan.cgi?mirg=hsa-miR-527
